microRNA set: senescence-associated heterochromatin focus (GO:0035985)
Species: Homo sapiens
Database: miEAA, GO Annotations indirect mature

microRNAs (271):
hsa-let-7a-2-3p, hsa-let-7a-5p, hsa-let-7b-5p, hsa-let-7c-3p, hsa-let-7c-5p, hsa-let-7d-5p, hsa-let-7e-5p, hsa-let-7f-5p, hsa-let-7g-3p, hsa-let-7g-5p, hsa-let-7i-5p, hsa-miR-106a-5p, hsa-miR-107, hsa-miR-10a-3p, hsa-miR-10b-5p, hsa-miR-1184, hsa-miR-1207-5p, hsa-miR-1224-3p, hsa-miR-1233-3p, hsa-miR-1236-3p, hsa-miR-124-3p, hsa-miR-1244, hsa-miR-1245b-3p, hsa-miR-1252-3p, hsa-miR-125a-3p,
hsa-miR-125b-5p, hsa-miR-1273h-5p, hsa-miR-128-3p, hsa-miR-1296-3p, hsa-miR-1297, hsa-miR-1301-3p, hsa-miR-1304-5p, hsa-miR-1321, hsa-miR-1343-5p, hsa-miR-138-5p, hsa-miR-142-3p, hsa-miR-145-5p, hsa-miR-154-5p, hsa-miR-155-5p, hsa-miR-15a-5p, hsa-miR-15b-5p, hsa-miR-16-1-3p, hsa-miR-16-5p, hsa-miR-17-3p, hsa-miR-181a-5p, hsa-miR-181b-5p, hsa-miR-181c-5p, hsa-miR-181d-5p, hsa-miR-185-3p, hsa-miR-185-5p,
hsa-miR-18a-3p, hsa-miR-192-5p, hsa-miR-194-5p, hsa-miR-195-5p, hsa-miR-196a-5p, hsa-miR-196b-5p, hsa-miR-1976, hsa-miR-19a-5p, hsa-miR-19b-1-5p, hsa-miR-19b-2-5p, hsa-miR-202-3p, hsa-miR-204-5p, hsa-miR-2052, hsa-miR-215-5p, hsa-miR-216a-3p, hsa-miR-218-5p, hsa-miR-219a-5p, hsa-miR-222-3p, hsa-miR-222-5p, hsa-miR-2355-5p, hsa-miR-23b-3p, hsa-miR-24-3p, hsa-miR-25-3p, hsa-miR-26a-5p, hsa-miR-296-3p,
hsa-miR-296-5p, hsa-miR-29b-3p, hsa-miR-30a-3p, hsa-miR-30b-3p, hsa-miR-30c-1-3p, hsa-miR-30c-2-3p, hsa-miR-30c-5p, hsa-miR-30d-3p, hsa-miR-30e-3p, hsa-miR-3125, hsa-miR-3143, hsa-miR-3148, hsa-miR-3173-5p, hsa-miR-3189-5p, hsa-miR-3191-5p, hsa-miR-3199, hsa-miR-32-5p, hsa-miR-320a-3p, hsa-miR-324-3p, hsa-miR-326, hsa-miR-330-5p, hsa-miR-331-3p, hsa-miR-335-3p, hsa-miR-335-5p, hsa-miR-33a-5p,
hsa-miR-33b-3p, hsa-miR-33b-5p, hsa-miR-34a-5p, hsa-miR-3529-3p, hsa-miR-3611, hsa-miR-363-3p, hsa-miR-3650, hsa-miR-365a-5p, hsa-miR-365b-5p, hsa-miR-3662, hsa-miR-3667-3p, hsa-miR-367-3p, hsa-miR-3681-3p, hsa-miR-3688-3p, hsa-miR-3689a-3p, hsa-miR-3689b-3p, hsa-miR-3689c, hsa-miR-370-3p, hsa-miR-3916, hsa-miR-3934-5p, hsa-miR-3978, hsa-miR-423-5p, hsa-miR-4257, hsa-miR-4261, hsa-miR-4262,
hsa-miR-4270, hsa-miR-4278, hsa-miR-4286, hsa-miR-4297, hsa-miR-4300, hsa-miR-4323, hsa-miR-4418, hsa-miR-4425, hsa-miR-4441, hsa-miR-4445-5p, hsa-miR-4450, hsa-miR-4458, hsa-miR-4500, hsa-miR-4510, hsa-miR-455-3p, hsa-miR-4641, hsa-miR-4659a-5p, hsa-miR-4659b-5p, hsa-miR-4667-3p, hsa-miR-4675, hsa-miR-4690-3p, hsa-miR-4694-3p, hsa-miR-4701-5p, hsa-miR-4709-3p, hsa-miR-4720-3p,
hsa-miR-4722-3p, hsa-miR-4722-5p, hsa-miR-4727-3p, hsa-miR-4738-3p, hsa-miR-4739, hsa-miR-4741, hsa-miR-4749-3p, hsa-miR-4756-5p, hsa-miR-4758-3p, hsa-miR-4763-3p, hsa-miR-4775, hsa-miR-4779, hsa-miR-4782-3p, hsa-miR-4796-3p, hsa-miR-4804-3p, hsa-miR-485-5p, hsa-miR-486-3p, hsa-miR-486-5p, hsa-miR-490-3p, hsa-miR-490-5p, hsa-miR-491-5p, hsa-miR-492, hsa-miR-493-5p, hsa-miR-495-3p, hsa-miR-5003-3p,
hsa-miR-506-5p, hsa-miR-508-3p, hsa-miR-509-3-5p, hsa-miR-509-5p, hsa-miR-518c-5p, hsa-miR-520a-5p, hsa-miR-525-5p, hsa-miR-543, hsa-miR-548ah-3p, hsa-miR-548am-3p, hsa-miR-548ar-3p, hsa-miR-548o-3p, hsa-miR-5581-5p, hsa-miR-5591-5p, hsa-miR-5681b, hsa-miR-5685, hsa-miR-5699-5p, hsa-miR-588, hsa-miR-591, hsa-miR-6081, hsa-miR-6090, hsa-miR-6127, hsa-miR-6129, hsa-miR-6130, hsa-miR-6133,
hsa-miR-615-3p, hsa-miR-6165, hsa-miR-625-5p, hsa-miR-627-3p, hsa-miR-629-3p, hsa-miR-633, hsa-miR-648, hsa-miR-6502-3p, hsa-miR-660-3p, hsa-miR-663b, hsa-miR-671-5p, hsa-miR-6721-5p, hsa-miR-6726-5p, hsa-miR-6727-3p, hsa-miR-6747-3p, hsa-miR-6754-5p, hsa-miR-6760-5p, hsa-miR-6764-3p, hsa-miR-6766-3p, hsa-miR-6769a-3p, hsa-miR-6779-3p, hsa-miR-6779-5p, hsa-miR-6780a-5p, hsa-miR-6783-5p, hsa-miR-6784-3p,
hsa-miR-6788-5p, hsa-miR-6789-5p, hsa-miR-6799-3p, hsa-miR-6802-3p, hsa-miR-6805-5p, hsa-miR-6809-5p, hsa-miR-6815-5p, hsa-miR-6824-3p, hsa-miR-6824-5p, hsa-miR-6827-5p, hsa-miR-6830-3p, hsa-miR-6846-5p, hsa-miR-6847-5p, hsa-miR-6848-5p, hsa-miR-6857-5p, hsa-miR-6859-5p, hsa-miR-6862-3p, hsa-miR-6865-5p, hsa-miR-6869-5p, hsa-miR-6871-5p, hsa-miR-6872-3p, hsa-miR-6873-5p, hsa-miR-6878-5p, hsa-miR-6887-3p, hsa-miR-7106-5p,
hsa-miR-7108-5p, hsa-miR-7112-5p, hsa-miR-7152-5p, hsa-miR-744-5p, hsa-miR-758-3p, hsa-miR-760, hsa-miR-764, hsa-miR-765, hsa-miR-7974, hsa-miR-7978, hsa-miR-8052, hsa-miR-877-3p, hsa-miR-877-5p, hsa-miR-887-5p, hsa-miR-892c-5p, hsa-miR-920, hsa-miR-92a-1-5p, hsa-miR-92a-3p, hsa-miR-92b-3p, hsa-miR-939-5p, hsa-miR-98-5p
